# Atopic dermatitis

Organism: Homo sapiens
Source: Harmonizome dataset GWAS Catalog SNP-Phenotype Associations
Set type: phenotype
Association: gene-phenotype associations by manual GWAS curation
Measurement: genetic association by data aggregation from genome-wide association and other genetic association studies

A dermatitis that is a chronically relapsing inflammatory allergic response located_in the skin that causes itching and flaking. (Human Disease Ontology, DOID_3310)

Genes (10):
- GLB1 (galactosidase beta 1)
- ZNF365 (zinc finger protein 365)
- TSBP1 (testis expressed basic protein 1)
- IL18R1 (interleukin 18 receptor 1)
- IL13 (interleukin 13)
- TNXB (tenascin XB)
- CCDST (cervical cancer associated DHX9 suppressive transcript)
- LOC101927260
- CLEC16A (C-type lectin domain containing 16A)
- NCF4 (neutrophil cytosolic factor 4)

Link: https://www.ebi.ac.uk/gwas/search?query=Atopic dermatitis
